Respiratory chain complex I (lambda subunit) mitochondrial
Homo sapiens, Harmonizome dataset CORUM Protein Complexes

Link: http://mips.helmholtz-muenchen.de/genre/proj/corum/complexdetails.html?id=2920
Set type: protein complex
Association: protein-protein complex associations from curated complexes
Measurement: association by literature curation

Genes (16):
- NDUFA11 (NADH:ubiquinone oxidoreductase subunit A11)
- NDUFA12 (NADH:ubiquinone oxidoreductase subunit A12)
- NDUFA13 (NADH:ubiquinone oxidoreductase subunit A13)
- NDUFA2 (NADH:ubiquinone oxidoreductase subunit A2)
- NDUFA5 (NADH:ubiquinone oxidoreductase subunit A5)
- NDUFA7 (NADH:ubiquinone oxidoreductase subunit A7)
- NDUFS1 (NADH:ubiquinone oxidoreductase core subunit S1)
- NDUFS2 (NADH:ubiquinone oxidoreductase core subunit S2)
- NDUFS3 (NADH:ubiquinone oxidoreductase core subunit S3)
- NDUFS4 (NADH:ubiquinone oxidoreductase subunit S4)
- NDUFS6 (NADH:ubiquinone oxidoreductase subunit S6)
- NDUFS7 (NADH:ubiquinone oxidoreductase core subunit S7)
- NDUFS8 (NADH:ubiquinone oxidoreductase core subunit S8)
- NDUFV1 (NADH:ubiquinone oxidoreductase core subunit V1)
- NDUFV2 (NADH:ubiquinone oxidoreductase core subunit V2)
- NDUFV3 (NADH:ubiquinone oxidoreductase subunit V3)
